TTN
Homo sapiens, Harmonizome dataset PhosphoSitePlus Substrates of Kinases

titin. This gene encodes a large abundant protein of striated muscle. The product of this gene is divided into two regions, a N-terminal I-band and a C-terminal A-band. The I-band, which is the elastic part of the molecule, contains two regions of tandem immunoglobulin domains on either side of a PEVK region that is rich in proline, glutamate, valine and lysine. The A-band, which is thought to act as a protein-ruler, contains a mixture of immunoglobulin and fibronectin repeats, and possesses kinase activity. An N-terminal Z-disc region and a C-terminal M-line region bind to the Z-line and M-line of the sarcomere, respectively, so that a single titin molecule spans half the length of a sarcomere. Titin also contains binding sites for muscle associated proteins so it serves as an adhesion template for the assembly of contractile machinery in muscle cells. It has also been identified as a structural protein for chromosomes. Alternative splicing of this gene results in multiple transcript variants. Considerable variability exists in the I-band, the M-line and the Z-disc regions of titin. Variability in the I-band region contributes to the differences in elasticity of different titin isoforms and, therefore, to the differences in elasticity of different muscle types. Mutations in this gene are associated with familial hypertrophic cardiomyopathy 9, and autoantibodies to titin are produced in patients with the autoimmune disease scleroderma. [provided by RefSeq, Feb 2012] (NCBI Entrez Gene Database, 7273)

Link: http://www.ncbi.nlm.nih.gov/gene/7273
Set type: kinase
Association: substrate-kinase associations from low-throughput or high-throughput phosphoproteomics data
Measurement: association by data aggregation

Genes (1):
- TCAP (titin-cap)
